Organism: Rattus norvegicus
Source: Alliance of Genome Resources disease annotations
Evidence codes: IEA electronic annotation

Associated genes (1):
- B9d2 (B9 domain containing 2): implicated via orthology, IEA based on B9D2 (Hsa)

Disease: Meckel syndrome 10
A Meckel syndrome that has material basis in homozygous or compound heterozygous mutation in the B9D2 gene on chromosome 19q13.
Identifier: DOID:0061295
Synonyms: Meckel syndrome, type 10; MKS10
Parent terms: is a autosomal recessive disease; is a Joubert syndrome; is a Meckel syndrome
